# PMC9301135-DataSheet1.xlsx-up Matrisome Genes TF pert-Unnamed 7

Organism: Homo sapiens
Source: Enrichr library Rummagene signatures
Set type: gene sets mined from supplementary tables of open-access papers
Resource: https://rummagene.com/

Labelled up (19):
- CELA2B (chymotrypsin like elastase 2B)
- ITLN1 (intelectin 1)
- GDF5 (growth differentiation factor 5)
- ITLN2 (intelectin 2)
- CELA2A (chymotrypsin like elastase 2A)
- PCSK6 (proprotein convertase subtilisin/kexin type 6)
- LGI2 (leucine rich repeat LGI family member 2)
- AMBN (ameloblastin)
- ANXA7 (annexin A7)
- LAMB3 (laminin subunit beta 3)
- IGF2 (insulin like growth factor 2)
- SERPINB7 (serpin family B member 7)
- TNFSF8 (TNF superfamily member 8)
- CHRD (chordin)
- S100A4 (S100 calcium binding protein A4)
- VEGFA (vascular endothelial growth factor A)
- VWF (von Willebrand factor)
- F10 (coagulation factor X)
- SERPINA12 (serpin family A member 12)

Study: PMC9301135
